Organism: Homo sapiens
Source: Enrichr library PanglaoDB Augmented 2021
Set type: marker genes of a cell type
Resource: https://panglaodb.se/

Genes (99):
- ACTA2 (actin alpha 2, smooth muscle)
- ACTG2 (actin gamma 2, smooth muscle)
- ADAMTS1 (ADAM metallopeptidase with thrombospondin type 1 motif 1)
- ADAMTS2 (ADAM metallopeptidase with thrombospondin type 1 motif 2)
- ADAMTSL1 (ADAMTS like 1)
- ADGRA2 (adhesion G protein-coupled receptor A2)
- ADGRL4 (adhesion G protein-coupled receptor L4)
- BGN (biglycan)
- BMPER (BMP binding endothelial regulator)
- CALD1 (caldesmon 1)
- CDH11 (cadherin 11)
- CNN1 (calponin 1)
- COL12A1 (collagen type XII alpha 1 chain)
- COL13A1 (collagen type XIII alpha 1 chain)
- COL1A1 (collagen type I alpha 1 chain)
- COL1A2 (collagen type I alpha 2 chain)
- COL3A1 (collagen type III alpha 1 chain)
- COL4A1 (collagen type IV alpha 1 chain)
- COL4A2 (collagen type IV alpha 2 chain)
- COL5A1 (collagen type V alpha 1 chain)
- COL5A2 (collagen type V alpha 2 chain)
- COL6A1 (collagen type VI alpha 1 chain)
- COL6A2 (collagen type VI alpha 2 chain)
- COL6A3 (collagen type VI alpha 3 chain)
- CPZ (carboxypeptidase Z)
- CXCL12 (C-X-C motif chemokine ligand 12)
- DCN (decorin)
- DES (desmin)
- DKK3 (dickkopf Wnt signaling pathway inhibitor 3)
- EDNRA (endothelin receptor type A)
- EFEMP2 (EGF-like fibulin extracellular matrix protein 2)
- EHD2 (EH domain containing 2)
- EMILIN1 (elastin microfibril interfacer 1)
- FBLN5 (fibulin 5)
- FBN1 (fibrillin 1)
- FIBIN (fin bud initiation factor homolog)
- FLNC (filamin C)
- FNDC1 (fibronectin type III domain containing 1)
- FOXC2 (forkhead box C2)
- FOXF1 (forkhead box F1)
- FOXF2 (forkhead box F2)
- FOXL1 (forkhead box L1)
- FSTL1 (follistatin like 1)
- GATA5 (GATA binding protein 5)
- GATA6 (GATA binding protein 6)
- GDF6 (growth differentiation factor 6)
- GLI2 (GLI family zinc finger 2)
- GLT8D2 (glycosyltransferase 8 domain containing 2)
- GNG11 (G protein subunit gamma 11)
- HAND2 (heart and neural crest derivatives expressed 2)
- HSPB6 (heat shock protein family B (small) member 6)
- HTRA3 (HtrA serine peptidase 3)
- IGF2 (insulin like growth factor 2)
- IGFBP5 (insulin like growth factor binding protein 5)
- IGFBP7 (insulin like growth factor binding protein 7)
- ITGA8 (integrin subunit alpha 8)
- JPH2 (junctophilin 2)
- LAMA4 (laminin subunit alpha 4)
- LIMS2 (LIM zinc finger domain containing 2)
- LMOD1 (leiomodin 1)
- LOX (lysyl oxidase)
- LOXL1 (lysyl oxidase like 1)
- LOXL2 (lysyl oxidase like 2)
- LUM (lumican)
- MFAP4 (microfibril associated protein 4)
- MMP2 (matrix metallopeptidase 2)
- MRC2 (mannose receptor C-type 2)
- MRGPRF (MAS related GPR family member F)
- MSRB3 (methionine sulfoxide reductase B3)
- MYL9 (myosin light chain 9)
- MYOCD (myocardin)
- NID1 (nidogen 1)
- NID2 (nidogen 2)
- NNMT (nicotinamide N-methyltransferase)
- NOG (noggin)
- PCDH18 (protocadherin 18)
- PCOLCE (procollagen C-endopeptidase enhancer)
- PDGFRA (platelet derived growth factor receptor alpha)
- PDGFRB (platelet derived growth factor receptor beta)
- PLAT (plasminogen activator, tissue type)
- PMP22 (peripheral myelin protein 22)
- POSTN (periostin)
- PTH1R (parathyroid hormone 1 receptor)
- PXDN (peroxidasin)
- RSPO3 (R-spondin 3)
- SERPINH1 (serpin family H member 1)
- SNAI2 (snail family transcriptional repressor 2)
- SRPX (sushi repeat containing protein X-linked)
- SYDE1 (synapse defective Rho GTPase activating protein 1)
- TAGLN (transgelin)
- TBX2 (T-box transcription factor 2)
- TCF21 (transcription factor 21)
- TGFB1I1 (transforming growth factor beta 1 induced transcript 1)
- TIMP3 (TIMP metallopeptidase inhibitor 3)
- TPM1 (tropomyosin 1)
- TPM2 (tropomyosin 2)
- TWIST2 (twist family bHLH transcription factor 2)
- VEGFC (vascular endothelial growth factor C)
- WNT2 (Wnt family member 2)

Set: Airway Smooth Muscle Cells
